# Pediatric T-cell leukemia

Organism: Homo sapiens
Source: Enrichr library Rare Diseases GeneRIF ARCHS4 Predictions
Set type: genes associated with a disease
Resource: https://www.ncbi.nlm.nih.gov/gene/about-generif

Genes (200):
ABCA7 AC013264.1 ACTR2 ADAM8 ADAR ADCY7 ADGRE5 AKNA ANAPC2 AOAH AP5B1 APBB1IP APOBR ARAP1 ARHGAP25 ARHGAP27 ARHGAP30 ARHGAP4 ARHGAP45 ARHGAP9 ARHGEF1 ARHGEF18 ARHGEF2 ARRB2 ATP11B
ATP2A3 ATXN2L BAZ2A BTN3A1 C11orf21 CARD11 CARMIL2 CCDC88B CCDC88C CD53 CDC42SE1 CHST11 CMTR1 CORO1A CRTC2 CSF2RB CSK CSNK1G2 CTB-133G6.1 CTDSP1 CYTH1 CYTH4 DCAF15 DDX17 DENND1C
DENND4B DIAPH1 DNM2 DOCK11 DOCK2 DOCK8 DOK3 EFHD2 EHBP1L1 ELF4 ELL EML3 ETS1 EVI2B FAM53B FBRS FGD3 FGR FMNL1 GAK GBP2 GMIP GNAI2 GPSM3 GRK2
GRK6 HCK HCLS1 HDAC7 HLA-A HLA-B HLA-E HNRNPUL1 IGF2R IKZF1 IL10RA IL17RA IL4R INPP5D IRF1 ISY1-RAB43 ITGAL KDM2A KDM5C KHNYN KLF13 LAPTM5 LCP1 LCP2 LRCH4
LSP1 LYN MAP3K3 MAPKAPK2 MBNL1 MCL1 MLLT6 MOB3A MSN MYO1F MYO1G MYO9B NADK NBEAL2 NCF2 NCKAP1L NLRC5 NOD2 NRROS NUP210 OGFR PACS1 PARVG PBX2 PIK3CD
PIK3CG PIK3R5 PLCB2 PPP1R18 PPP1R9B PPP6R1 PREX1 PRKCD PRMT2IP PSD4 PTK2B PTPN6 PTPRC RAB35 RAPGEF1 RASA3 RASAL3 RASGRP2 RASSF5 RELT REXO1 RHOG RIN3 RNF166 RNF213
RP11-488L18.4 RPS6KA1 RUNX3 SASH3 SBNO2 SEPTIN9 SF1 SH3BP1 SIPA1 SLC12A6 SMAP2 SMCR8 SP1 SPN SRRM2 SSH2 STAT5A STAT5B STAT6 STK4 STK40 STXBP2 SUN2 SYK TAGAP
TAP1 TBC1D2B TCIRG1 TEP1 TGFB1 THEMIS2 TLN1 TMC6 TMC8 TNFRSF1B TRANK1 TRAPPC10 TRAPPC14 TRIM25 TYK2 UNC13D UPF1 VASP VSIR WAS WDR81 WIPF1 XPO6 ZDHHC18 ZNF592
